# methionine synthase activity

Organism: Pseudomonas aeruginosa PAO1
Source: Gene Ontology annotations
Aspect: molecular function
Evidence codes: IBA biological aspect of ancestor; IEA electronic annotation

Catalysis of the reaction: (6S)-5-methyl-5,6,7,8-tetrahydrofolate + L-homocysteine = (6S)-5,6,7,8-tetrahydrofolate + L-methionine.

Genes annotated directly (2):
- metE (5-methyltetrahydropteroyltriglutamate--homocysteine methyltransferase): enables, IBA
- metH (B12-dependent methionine synthase): enables, IEA; IBA

Identifier: GO:0008705
Synonyms: 5-methyltetrahydrofolate-homocysteine S-methyltransferase activity; cobalamin-dependent methionine synthase activity
Parent terms: is a S-methyltransferase activity
